ZNF639 (zinc finger protein 639) (part 4 of 4)
Homo sapiens, GTRD 20.06

Method: at least one ChIP-seq meta-cluster of the factor in the promoter, -1000 to +100 bp from the transcription start site

Bound genes, continued:
IL12A RNF217 GLUL STX18-AS1 GNG7 BARD1 ENSG00000244009 RNU4-1 TRIP4 MIR4449 NRROS TMEM53 IMPDH2 MC3R RAB4A U2SURP NLRP14 LINC01558 ENSG00000247844 GSPT1 TBC1D4 MORC1 TRMT10A NAGPA-AS1 ENSG00000255663
TMEM80 INCENP PIGA C19orf81 ST8SIA6-AS1 RWDD3-DT LRSAM1 ENSG00000260282 LINC02125 ENSG00000275646 SENP7 AL390860.1 SNTB2 VCL ATAD2B CCNY AC211476.2 PRUNE2 WDR5 AHCTF1 ENSG00000277108 SMNDC1 DUSP22 ESRP1 GLUD1
ARHGEF39 RNF43 NBN UTP20 ENSG00000254860 SLC20A2 EDC3 MIR6790 CBX2 MDM4 ZDHHC3 UBE4A SEPTIN7P13 SLK NR2C2 CASKIN2 MIR4710 RASSF7 GDF9 SLC22A15 USP6NL GON4L ENSG00000277460 EARS2 ANKRD40
USP24 NOC3L ANXA11 SAMD9L C2CD3 LOC105372703 CUTA H3-3B LANCL2 CERS5 ADAMTS7P4 LOC124900559 GLRA1 AKIRIN2 ENSG00000213228 ENSG00000280367 CRIM1 PRICKLE1 MCCC1 PPP1R11 USE1 AC103591.3 TRIM11 LINC00933 DEGS1
HSD11B1L GGPS1 PREPL TONSL AGO2 C9orf78 RBMX2 EPRS1 PRMT7 GATAD1 NQO2 UQCC1 P2RX6 PIBF1 TEP1 ENSG00000235079 CHEK2P2 TSN TADA1 KICS2 TMEM185A TRIM59 ENSG00000196096 TMEM94 PIGO
DEDD AL627309.1 AKAIN1 KIF23-AS1 AKT1 CDCP1 SLCO4C1 ABCF2 HSCB IGSF23 ENSG00000256742 SH2D5 ZNF25-DT LRRC28 PDGFRB CNST AC108134.3 GSR PPP2R5A SUCO IGLV1-47 ACAP3 CFAP161 SLC25A25 PRMT3
PPP2R5C PSMD6 ARL14EP AL117379.1 TMEM268 RMI1 HNRNPLL ENSG00000245322 AC004895.1 PCNT AC003102.1 MSL3 ABCD4 PCBD2 NUFIP2 SMIM13 ENSG00000261813 CEBPB-AS1 WDR27 LPIN1 PIGH CRYZL2P-SEC16B EHD1 DDX50 NME1-NME2
CUEDC2 FMC1-LUC7L2 ZNF770 PNMT MCAT GIT2 RABIF GCHFR IQCH-AS1 NXF1 PARP6 YWHAB AC015908.4 DYNC1I1 ENSG00000213204 LOC105369885 NAA80 RCL1 PPP1R3C ANXA2R-AS1 POT1 AC073957.1 PTPN1 ZNF395 ACOT7
ASXL2 FUT5 ZNF576 ENSG00000203321 ELMOD2 ENSG00000224988 FADS1 TSSK3 ZFP36L2 PIGT CHMP5 HOMER2 LAMP1 NRM ZBTB39 CALB1 TINF2 ZNF200 DEPDC4 ACVR1B PPA2 FXYD5 RNF167 NANS SPRYD7
DDIT3 TMEM123-DT MST1 SLC6A6 CFDP1 CSNK1D CD58 MAP3K3 INHBE FHDC1 TDH NKPD1 JARID2-AS1 AL138995.1 BTRC ADAMTS3 ABT1 WASHC2C PTPRN PAAF1 AIFM2 TVP23C-CDRT4 ZFY ENSG00000270299 ENSG00000278324
BBOF1 RABGGTB ENSG00000226580 SLC27A1 ENSG00000250159 SPAG8 C8orf88 STEEP1 ACADS NCK1 PAXIP1 PPP1R12C LOC107984851 PDIK1L DIABLO ILRUN HNRNPD ENSG00000259066 KLHDC10 COXFA4L3 LRRC37A3 LRPAP1 FRG1-DT IK BICRA
MCTS1 NF1 TOP1 ENSG00000186448 ENSG00000212127 TAB1 ENSG00000244879 IQCE NMNAT1 ENSG00000258311 ZNF594 ENSG00000233529 HOOK3 ENSG00000235945 ING2-DT FKBP8 QARS1 ZKSCAN5 ENSG00000237004 SNHG11 NCOA4 SLC43A3 CDC42SE2 EEF2 STMN1
MTCH2 RPS27 AIMP2 KAT5 C17orf113 LSM1 MRRF AC145207.7 POLR2H ENSG00000226200 AL158211.3 VTRNA1-2 SAE1 NSMAF KIRREL3 GLG1 ENSG00000255432 FAM86FP BRK1 HSP90AB1 AC010327.5 PDCD11 FAM171A1 ABHD15 KMT5C
ACBD4 TRAPPC8 ERCC3 DLG4 ENSG00000261423 AC015813.4 TIA1 CSNK1A1 HEXB MYH9-DT AC016773.1 ZNF317 TMEM68 PSME4 NDUFA6-DT POLR1G FOSB ENSG00000236056 ARPC4-TTLL3 SMAD4 SLC1A4 VCPKMT PDE8A GLE1 FLNC-AS1
IVNS1ABP SRGAP1 DNAJC9-AS1 ZNF215 ZNF302 ENSG00000255073 ZNF490 BCL2L11 TBX1 LMNB2 GPS2 PTPN23-DT KIF13A MRO SNAP47 FRA10AC1 GATA2 RBM12 CHD8 MOK PHAF1 ENSG00000225264 DENND3-AS1 LDHD SHC1
UBE2J1 LMBR1 MTBP Z93241.1 TAF1C AC145124.1 ENSG00000283147 RNU1-6P ENSG00000272081 BPHL AC090630.1 FBXO21 ZNF843 JMJD1C KIF1B PTK6 FAM114A2 ANO8 TAOK2 LETMD1 EIF3J-DT ABHD16A MRPS25 ZNF213 ENSG00000249540
NEK4 JPT2 C22orf46P CSNK1G1 EOGT AC140725.1 RNF32-DT ZNF19 LINC02482 PDCL3 PPIE DDB1 CENPS NCAPD2 EXOSC3 VTI1A TIMM50 LOC105376350 BACC1 SMIM15 ATG101 FAM219B PSMF1 RASGRF1 HCFC2
RNU7-1 EPS15L1 RNF10 TYMP HACE1 CDK6 ENSG00000272438 MIR4757 EIF4A1 GDE1 GFI1B TRIM23 ITPA VAMP1 SPG21 OTULIN TRMT11 FAM168A ENSG00000268510 CSDE1 ENSG00000259235 CSE1L CDKN3 PRPF40A ZNF30
HLCS CSK CUTC RMND1 NPIPB2 ENSG00000227492 RGS5 SLC37A3 AC004233.1 KNL1 ENSG00000228288 AC040914.1 ENSG00000280890 MARCHF6 ENSG00000279259 MMP17 ENSG00000271538 PNN AMER1 PRORP PPIA USP25 PRKCD AL031432.3 COPS8
ZNF354A NCK1-DT ENSG00000261427 PMS2CL HOMER1 ENSG00000242337 SEPTIN7-DT NKRF BCL6 FDXR ETV4 KDM2A APOA2 PLEKHA1 FUNDC2 ENSG00000272677 PRNP ENSG00000197536 ACSL4 TSR3 Y_RNA DCTN6 AGK-DT COPS6 RGS3
CHEK2 OGFOD2 SMG7 LFNG FZD4 MLXIPL EMC1-AS1 TIMM8B MARCHF3 ARAF ILRUN-AS1 USP32 ARHGAP1 TMEM123 IGF1R ZNF565 PKDCC POLR2J3-UPK3BL2 HNRNPL DHCR7 ARV1 PDLIM7 EPC1 FZD1 PNRC1-DT
QRICH1 FBXL13 YES1 ZHX1-C8orf76 PLEKHM1 TLCD5 ENSG00000256825 AC010198.1 MTRES1 TAB2 PCID2 NCLN PIERCE1 CDC40 ARMC5 ARHGAP40 RIN1 TIMELESS GON7 ONECUT1 H4C3 RNF138 PLPPR2 CCZ1B AP5Z1
ELOVL7 GRIK4 POPDC1-AS1 AC008738.1 LUCAT1 NIBAN2 FLYWCH2 PALM3 DGKZ BORCS7 HADHA CUL4B IRF2 C19orf48P DANCR CFAP52 ARL6IP4 BCAR1 NPRL2 INTS10 PDK1 ENSG00000260806 RAB7A WDR12 TGS1
ENSG00000279840 DDX5 LITATS1 NUB1 MYO1B-AS1 SHC4 GSTO1 SLC2A8 PYROXD1 UQCC5 SNHG1 BNIP1 ORC5 OLA1 HNRNPH2 ACER3 ABCE1 TBC1D9B RNF103 FABP5P3 AHI1-DT MMAB STK24 PHACTR2 HCFC1R1
TCTA ENSG00000251298 HECTD1 BTG1 PEX12 MLLT11 TSEN54 MAPKBP1 ZNF260 TMEM127 ENSG00000263809 EFCAB13 TTC9C PBX3 POLB NRBF2 PKIB EIF2AK1 CRELD1 ENSG00000233038 USP38 MACIR CLK3 RINL C19orf25
GOLPH3L TSR1 NDUFB1 H2BC5 MAGOH-DT ESPL1 ILK ENSG00000267314 PINX1 PAK2 RGP1 IL17RB MRM1 ABCC5 RPL7L1 NBR1 PSKH1 JMJD1C-AS1 ENSG00000255835 ENSG00000267282 SPDYC ENSG00000141858 SLC12A4 ACAT2 ARMC10
KASH5 RBM18 AC005920.1 TOP1MT LRRC36 TNIP2 MIER1 SMURF2 TM2D3 SLC33A2 UBFD1 FIGNL1 ACSL3 MSANTD2 TTC21A ZNF579 AC044849.1 GORAB URB2 ENSG00000270084 GBA2 LOC100288637 ERRFI1 SPIN2B CLIP3
PBX1-AS1 SLC38A2 FAM3C SEZ6L2 C16orf46 ENSG00000236519 PHF6 TMEM161B-DT LRG1 FRAT1 SPINT2 SLC10A7 SNORD42B ANKS3 PTOV1-AS1 UGT2A3 WDR89 NELFCD PMS1 NRXN2 TRAPPC6A EOLA2 CCAR2 SURF1 TIMM8A
DYNLL1 PXYLP1 UBAC2 ENSG00000266824 AC139530.1 ZNF529-AS1 DMGDH TBC1D5 FOXA3 FPGT-TNNI3K ACTL6B HDAC10 PRSS30P ERMARD LIG4 GLCCI1 RELT AC100835.1 LINC03015 CSAD RPL26L1-AS1 DBI MXRA7 LGI4 MAPKAP1
AC135048.3 BAZ1A-AS1 RAB12 NECTIN2 INSIG1 APOLD1 ENSG00000272692 DPF2 TMEM79 CCDC191 NR2F6 FAM174C MIR4512 LIPT2-AS1 ENSG00000232063 MAG CYB5A RAB3GAP2 KLHL7 POC1A PTGFRN GABRB1 MAEA TEAD2 POLR2D
EEF1A2 TIGD5 LTBP1 DIDO1 NFIX ARF6 TARBP1 KLF13 TRAPPC14 DYNLT4 SLC35A1 DNASE1 COMMD8 LINC00528 GRB7 SNX19 LOC105371083 FAM178B NUP205 MTUS1-DT CBR1 ZNF76 CYP26B1 RPS20P29 RNU6-813P
TPM3 ARL3 RPL26L1 CASTOR1 ALDH1B1 FDX2 NDUFB10 ETFBKMT UTP15 ACBD3 NFS1 RNF41 AHCY RNF130 PHF23 ILKAP ENSG00000267370 FAM50A ANKS1B ZSCAN22 PRMT2 ZNF250 ISG15 RPAP2 MIR3913-1
TMCC1 MIB2 SLC38A4-AS1 ATG12 METTL14 OS9 GINS4 RPL11 CREBRF CHTF18 FAM156A COMMD4 TTLL6 HMGA1 H2BC18 SACK1H PIP4P2 MTIF2 PPP4R2 TRAPPC9 HAUS5-DT ATF7-NPFF ENSG00000254483 ENSG00000264070 ZBED8
SLC38A5 MTPAP BICD1 TMEM203 TBC1D13 ZBTB25 HNRNPH3 DDX51 ZNF449 STX1B FTSJ1 ISY1 FADS2 ENSG00000272894 PREB ACTR8 RNU12 STAG1 IRS1 CNTNAP2 AP3S1 ENSG00000257433 MYO9B GTF2F1 TTC36-AS1
MIR4259 PGBD2 WDR11-DT CT55 DUSP5 CDK9 ENSG00000237436 POU2F2 GIPC2 CGB2 PKIG ENSG00000262304 IRF2-DT DNAJB5 GEMIN2 MAP3K4 EFNA3 VPS26C SNX1 CFAP45 MFAP3 ACTN1 PUS7L CLHC1 ATP6V1C1
LETM1 SP1 MTPN PLA2G6 H2BC6 DENND3 CAND2 MTFR1L PHF11 ENSG00000267321 MAPK6-DT CHD3 HSPBAP1 ARL6IP6 LINC00910 ENSG00000231770 EIF2S3 CAMTA1 HIF3A RPL26 SNHG5 ADAMTS6 ENSG00000240429 ENSG00000272277 PRKCZ-DT
MEG3 MMS22L CHMP1A ENSG00000238166 RNU6-1055P RBM28 OXSM ZNF691 LINC01629 CYTH2 LACTB2-AS1 KLF16 ENSG00000266929 NFKBIL1 FKBP2 RAP1GDS1 MEMO1 DNMBP H4C11 RAB35-AS1 ZNF557 PEX16 OXLD1 PPP4R3B-DT NMRAL1
DCAF15 ENSG00000260249 AL158152.2 AC008403.3 GLIPR1L2 SSU72-AS1 DNAJB4 SEPTIN11 CUL1 SUPT5H LOC101929566 BLOC1S4 CSNK1G2 ENSG00000100101 STXBP6 DKKL1 SULT2B1 ATP1B3 DNPH1 UFL1 DICER1-AS1 RAB27A ABCD3 MIRLET7IHG AAMP
FBF1 RBFA CILP2 AC110769.2 BFSP1 SMARCC1 AC098934.4 ENSG00000267676 RRBP1 R3HDM2-DT CLSTN3 AC112907.1 AC068987.3 AP004609.3 TPGS2 AHNAK GLA ENSG00000272663 SYNJ2 KLHL42 ZNF674-AS1 RN7SL832P LINC02028 RIPK2 SFXN1
IL12A-AS1 RPS17 ELAPOR1 MYO1C ENSG00000265313 ENSG00000180385 PTGES3 WDR76 GALR2 SDAD1P1 AC025048.1 GFY AC105105.3 RPS27A C19orf44 CMTM6 ENSG00000257512 GSS AC093512.1 SNORD55 SAXO5 RPS6KA1 BMAL1 ATRX SENP5
TMEM200C PARN ADD1 NID1 MAGOH ENSG00000268750 LOC127814295 TXLNA HEMK2 HDHD3 DNMT3A ENSG00000272822 UBAC2-AS1 ENSG00000254854 FAAH ENSG00000154874 NONO RAB18 ENSG00000212978 ZFP37 UBAP1 NFE4 MIR4727 DPH6-DT LOC124902280
FOXL1 GPR137B ENSG00000116957 SLC25A5 TECPR1 RCN3 CSTPP1 AP4B1 DYRK1B XPO5 COA1 RAB11A COG4 IKZF3 TRAM1L1 SLC35G1 ENSG00000256925 PIM3 UBE2K LSM5 LINC01775 SPEG ELOVL2 UBE2T AC007250.1
CALB2 KIAA0232 LBX1-AS1 SETDB2 XIAP NPRL3 HACD2 AC083880.1 CFAP210 BOD1L1 CDK8 PDRG1 MBTPS1 ALG12 ENSG00000281938 SUGT1 BROX DST TZMP1 ENSG00000176124 CTNNB1 KPNA3 SCARA5 KCNC3 APBB3
ZEB2-AS1 LOC124907725 METRNL EME1 CAMKK2 CREBL2 FLAD1 TMSB4X CCNT1 UCK1 GCLM COX10 SEC61G-DT CORO1A INTS6 NTN3 RNVU1-2 UBQLN1-AS1 MRPS10 RPL7AP37 LINC00921 NHSL3 TCEAL1 MCIDAS TSC1
CDK17 ENSG00000259712 EME2 ATE1 PODXL2 ENSG00000255198 STRADB ATG13 TMEM263-DT DNAJC3-DT EIPR1 ZNF787 POLR3C HPS5 CEP350 ENSG00000229931 KCTD5 FYRD1 LINC01547 DENR GLRX5 AC092336.1 MIR378D2HG TRIM33 SELENOH
IL4I1 BANCR ANKZF1 SLC22A5 MIR5700 SELENOK TMEM179B GPR108 SHARPIN AC110285.6 FBXL5 GLUD1P2 LDAH HAUS3 STOML2 KATNB1 HEPH LIFR-AS1 AC010271.2 CDC27 TPI1P2 KLHL13 USP42 SNF8 C1QL4
ISOC1 SNHG21 ENSG00000223734 YPEL1 SCRN3 ZNF792 SLC49A4 ATP5MJ CIRBP HSDL1 WIPF2 MIR762HG ENSG00000260526 CFAP43 COQ10A LINC01778 KCNH1 ENSG00000280426 STOM ZSCAN23 MRPL27 SERAC1 LIPA GUF1 KRCC1
BTBD19 MACROD1 ATP7B ARHGAP28 B4GALT4 SRBD1 AC112220.2 BCL7B UBA6 PYCR3 RPL36A-HNRNPH2 PIGL ENSG00000272617 SPATS2 DOCK6 CES2 MAFG-AS1 CAB39L PSTK ENSG00000217801 TMEM70 PIK3R2 TUBGCP3 GPATCH3 FAM135A
AL354892.1 CLK2 SCAMP3 CYLD LRR1 SLC25A52 SRSF2 EIF2AK4 MIR6892 AC006157.1 PARP2 VWC2L DDX10 CCDC134 HECTD3 ZNF420 GLT8D2 PRDX5 ZNF638 C10orf95-AS1 ENSG00000227706 ENSG00000281126 NARS1 PPP1CA NEK1
RCC2 NGRN TSNARE1 AC093503.1 FKRP NUP155 LYL1 ZNF467 RNA5SP60 ENSG00000230647 GATAD2B EFTUD2 LRRC37A6P ZMYM2 EIF2S1 ERGIC1 SPPL2B LUZP1 AP5M1 BEGAIN FAM220A AC009093.2 ITGB4 H2AJ GALM
PXN-AS1 VPS4A CLPB AGAP1 PEX6 MTHFSD AP001160.3 ZNF3 AC009720.1 MBOAT1 TCHP ARID4B TSNAX ATP6V0E1 NOL12 DUS2 Z82244.2 TCF7L1 MIR4505 ENSG00000216775 TMED3 SMC4 DDX11L10 RO60 BCR
WASL ASTE1 SNRNP200 SINHCAF CATIP PPM1D SNRPA1-DT CNPY4 YKT6 SLC16A6 TMEM184B ENSG00000187172 D2HGDH BCAS3 POLR2F CCDC6 APOBEC3D SFSWAP NAA50P2 RICTOR SRSF9 DDX46 CCP110 URGCP PARD6B
PSENEN ASGR1 POLDIP3 ENSG00000283577 TANK SEPTIN2 ETV5 F11-AS1 RPL23AP7 DNAL1 POLD1 DYNLL2 SYPL1 FBXW7 ENSG00000279126 NOMO3 TUBB2A ZNF134 CDC42SE1 ZGPAT ILDR2 HEXIM1 TMEM44 PEPD SRSF3
DTX4 BRCC3 TBCB ZDHHC14 GIN1 RAB1B LINC03023 RWDD3 MAPDA GBX2-AS1 NOL8 GRIN1 DNM1 TMCO6 TBC1D8-AS1 C19orf67 ENSG00000004866 KBTBD6-DT USP11 KLF5 KCNH2 WASF1 RFXAP TRAF7 RBM33
ENSG00000279988 RPL36AL TXNRD1 DCAF8 LINC01607 BID CYRIB DCP1B PHPT1 VPS53 NHEJ1 TPGS1 ENSG00000166984 PFKP BTNL12P ENSG00000259347 CCZ1P1 JAK1 PHLDA1-AS1 AC018653.1 ARHGAP44 ZNF219 SEPTIN7P2 PIK3CA-DT DNM1L
EXOC7 AC005519.1 CUL9 CD46P1 SNX14 FASTKD4 VWA8 TRIR CFAP206 LINC00879 ZNF316 ITGAV ACOT9 ZNF428 VTRNA1-3 DDHD2 FRMD4B ZNF789 DIMT1 MAGI1 HSPA5-DT ELP1 ENSG00000272662 CBL RBM4B
RITA1 EEF1A1P23 C2orf69 KCNS2 LIN7C ENSG00000242759 IER2 EDRF1 RNU6-29P SETDB1 DNAAF11 UCHL5 ZSCAN31 AC098850.2 ANXA5 CCDC87 KDM5A PPM1K-DT HPS4 ATXN2L RELA ENSG00000163156 LGALS12 KREMEN2 FNDC3B
MAP1A ECHDC1 MIR4525 ENSG00000270982 ENSG00000282508 PITPNA UBE2D3 CAPN1 ZCCHC2 PRDX1 NEPRO-AS1 GTF3C5 UBP1 DNAJC7 AC008060.4 SLCO1A2 FKBP15 PBX2 NUDT22 GIHCG LARS2 ARHGAP31-AS1 TRIM50 HEXA ENSG00000267751
ENSG00000228175 ZMYND8 HCG25 CGA POLD3 CENATAC B3GNT5 ENSG00000278050 TRAM2-AS1 CKLF-CMTM1 PELP1 OSR1 ENSG00000228274 RAB21 ABCA3 SMARCAD1 ENSG00000223745 RNU7-27P FNBP1 NFKBIE ENSG00000215447 PARM1 C1QTNF1 ENSG00000273596 ZNF81
BTBD10 DDX41 NR3C1 ZSWIM4 CAPZA2 MARCHF7 PLXNB3 VARS2 OSBPL11 VPS28 YY1AP1 AC008764.6 CD101-AS1 ENSG00000260565 SEPTIN8 ZBTB22 CNN2 ENSG00000248503 EDEM3 TATDN2 ENSG00000261459 KLHL8 MIR4453HG SLIRP CITED1
RBBP4 TIPARP SHFL SELENOI TEN1 BUD13 PCSK6 ENSG00000188223 STAU2-AS1 CCDC194 DNAJB13 SDCBP2-AS1 LINC01482 CTNNA2 CISH AHRR AC009309.1 SHPK F2RL3 ARSK ZNF865 EBF1 AIRIM DLC1 PPP1R2
APEX2 PARK7 ENTPD4 UTP14A ENSG00000227589 ATRAID DYNLT3 ARPC4 PEX2 SIRAL1 NFATC1 METTL25 TIGD4 COLEC11 CFL1 RPSAP31 GOLGA8A MIA3 SNX16 HEBP2 TOMM7 TREX1 JADE2 OPRM1 DLX1
ENSG00000260081 ENSG00000254973 STIM1 COX15 STX1A DBNL ZFYVE21 RASA2 OAS3 ENSG00000269921 UGDH-AS1 AL391262.1 ANKRD65 SLC25A1 FAM174A-DT LRRC78P NLRP6 LOC124900193 SCRN2 PSMC3IP MTURN NFYA CIDECP1 MKRN3 GDF11
MIR191 SMKR1 ENSG00000172014 MFGE8 POLRMT ACTR3 GLT8D1 ZNF571-AS1 CBX1 MFN1 ZNF398 HTR1A PPP1R8 LAMB2 FKBP4 ENSG00000224505 RPRD1A CRACR2B MCRS1 SUGP2 SUCLG2 TGFB2 AP001107.3 LRFN3 NMNAT3
PSMG1 TMEM130 UBE2QL1 NUP93 DRAM2 TSPAN7 CROCC OTOP2 NFIB AC105137.2 AKTIP EIF4B BLOC1S1 FANK1-AS1 PRKDC RPL14 FRMD1 NEK7 TAF4 CNOT2 ABHD13 TTC7A FLG-AS1 YTHDF2 TAS1R1
NOL9 SRCAP BZW2 DPH5 SRPRB CPT1C CDH1 SPI1 OST4 PNMA8B TTLL9 FERMT3 BHLHE41 RBM7 TRIM65 PCBP2 MCM5 ZNF660 ZBTB38 CHRD MAZ ENSG00000259130 TCN2 MARVELD2 PPFIA3
SCRIB TMCO1 AC011509.2 MRPL15 PRMT6 ZBTB2 ENSG00000111850 GTPBP4 MIR1538 SERP1 ORAI1 F5 PLAU ECE2 UBR2 CDC25A PLPP1 RMC1 KIF27 ZNF140 PTGES2 FBH1 LOC101929408 PLEKHM2 HAPSTR1
LOC124902108 POU3F2 USF2 BMP1 PFKFB4 DDX55 EMSY NRSN2 POFUT1 SEC23A DCAF4L2 AC009961.1 PMS2P4 LRRC47 FTCD SYNRG ENSG00000228144 FARP2 TFB2M CRTAP LINC01392 MIR7155 AMMECR1L CPLX2 AC093249.2
DEPP1 ZDHHC12 CCNL1 PPM1F SCAP ATIC PCBP4 ENSG00000251151 MTREX ENSG00000267512 PPP1R3E HEATR5A WDFY2 STIP1 BBIP1 DENND5B-AS1 USP27X-DT HPS6 BPNT1 CFAP97 PDCD2L ENSG00000260352 ARMH1 RASGEF1C PITPNM1
SLC61A1 MYO1D LOC105372705 EPHB6 AC012676.3 ATG14 RBM26 RAPGEFL1 PCGF6 SP5 ZNF16 UBA7 RPP38 GNG5 NUP43 PPHLN1 PPP1R14A FILIP1L ZYG11A TRAF6 ANK1 SARM1 PLD3 ZNF189 WASHC3
C9orf85 DNAAF1 NCAM2 ERC1 ENSG00000269961 ZNF736 ENSG00000267188 SLX4 DET1 LANCL1 CKMT2-AS1 AL139099.2 NME6 RECQL4 NTHL1 CEP112 ATXN1 NDEL1 AK2 MIR1915 UQCRC1 ERBIN ENSG00000271220 CDC123 AL034548.1
AP2B1 SLC4A2 PCDHGB5 SLCO5A1-AS1 ENSG00000203546 ENSG00000259522 TUT1 TYSND1 LINC01664 CCNF TAF6 B3GALT9 PCF11 ENSG00000215790 LRRC23 AL139099.4 RTCB RNU4-2 RCAN3 ENSG00000260608 AC083843.2 PIF1 SLC68A1 KHK ENSG00000248884
STAT2 OGT TCERG1 SMIM30 HERC3 CHCHD7 AC123595.2 REL-DT ENSG00000124224 MAP3K15 KCTD6 DEXI SPECC1L-ADORA2A AAGAB TRAF3IP2-AS1 PTCD1 FAM66C MAPK8 TM7SF2 NUS1 ELOA-AS1 NECAB3 SH2D6 TBC1D1 ENSG00000272921
MKNK2 ZNF575 KCTD13 AC090360.1 GOLT1A SUCLA2-AS1 PDXP ENSG00000260213 EMG1-1 CNIH1 RCBTB2 ESAM CSRNP1 APAF1 COPS7B TSEN15 KBTBD6 ANKRD46 SBK1 MPZL3 TFPT ZNF542P IARS2 TRIM46 UBE3D
CETN3-AS1 TAF3 ARHGEF7 AL359397.1 POLR2I AC027279.2 ENSG00000278144 TLE2 AC099343.2 XTBD1 KCNIP2 NR2E1 SH3BP1 CYP2U1 VOPP1 HIPK1 FBN3 MRS2 AC087239.1 ENSG00000270604 TAF9 XRN2 GPSM1 SURF2 SPINT1
B3GALT4 FEM1A AGRN POLR2J4 ZFR2 ABHD18 SENP3 LINC01876 PSMG4 POLG-DT ERGIC3 SAXO2 ZNF611 NPTN DPY19L2P3 HTR7 PALMD ULK3 FAM47E ZNF764 ATG16L1 CCL26 NDUFAB1 ENSG00000257221 ACAA2P1
ENSG00000278400 TRMT2A IL40 LRRC8E TAB3 ENSG00000279119 OTUB1 ENSG00000267280 PRDM16 RPS18 ENSG00000240875 POGK SLC22A23 RXYLT1 ENSG00000251131 NUP42 FRMD6 PUSL1 ABI1 MLH3 XKR9 UPF3B RB1CC1 GTF3A ENSG00000171570
PCM1 WWP2 CENPO CPNE1 DALRD3 MRPS18A LOC124903670 ENSG00000256591 HSBP1 PHACTR4 ZNF248 MEF2C-AS1 MRPS26 DCHS1 SATB2 CDC45 C1orf122 HTRA2 SLC20A1 RNU6-1276P FZD4-DT KIF20A PABPN1 RDH10 AP1B1
AC073842.2 HNRNPUL1 SUGCT NAA40 C4orf33 CFLAR RPUSD3 RSL1D1 RPP21 EFCAB5 LINC01898 SLC29A1 LCP1 TGFBR3 SERPINE1 LMBRD1 TNS2 UBL7 ENSG00000255507 BAG6 ZNF433 APC2 EVL PLEKHM1P1 CUX1
ARRDC3-AS1 NEXN LYPLAL1-DT GTF2F2 AGPAT1 ZKSCAN4 WDR45 UQCR11 DYRK1A NSD3 ZC3H6 AC139493.2 POLH AC103724.3 AL080276.2 RN7SL446P ALG11 DNAJA3 AL645939.4 DNAJC28 TSFM TPD52L1 SKA1 KIAA0319 PPIL3
ENSG00000233509 ECT2 LRBA ZNF778 AC008875.1 REEP2 ENSG00000236352 LOC388282 CDC14B PGS1 TIMM10B ZNF614 PTGES2-DT GPSM3 ZNF587B TDRD15 PHTF1 AC110285.5 NAA60 DAXX MATN1 TPTE2-AS1 DCP2 COMMD3-BMI1 ANKRA2
DGLUCY ENSG00000257800 ENSG00000225981 ZCWPW2 RELL2 HAUS4 KCNT1 FOSL1 SPECC1-DT SLC16A3 BICRA-AS2 MIR638 SEPTIN9 WDR13 DTD2 LEPROTL1 DHRS4 NDUFA5 KMT2B CLCC1 WEE2-AS1 MCTS2 WDR62 ENSG00000276991 CYREN
RC3H2 MATCAP1 XPO4 HECA LOC107984643 GFPT1 H2BC15 IFT25 EIF2B4 ENSG00000278200 SCP2 USP30 ENSG00000257303 GANAB ADGRB3 RFWD3 AP001412.1 MCCC2 ENSG00000272693 TF C4BPA SNORA21 HDAC7 N4BP2L2 CTBP1-DT
ENSG00000267334 ATP5MC2 PDSS2 TRIP11 PHLDA1 ZSCAN30 TXNIP ASPNAT PHIP EEF1AKMT2 RNF2 MCC ACTL8 NLK PAFAH2 ENSG00000216523 NEDD8 AURKB FSIP1 ENSG00000245059 CNOT11 ENSG00000178882 ETFRF1 ENSG00000270562 PDE9A
RPL39 MTMR4 FOXP4-AS1 AC026191.1 SLC7A5 TPD52 HID1 BCL7A AMZ2 ZNF12 PCSK4 YIPF7 MARVELD1 ZDHHC17 NAT10 GPHRA ESRP2 STAT4-AS1 CNTD1 UQCRFS1-DT ENSG00000272933 ASB7 WNK4 AC092068.1 PGM2L1
ZC3H12C SLC16A10 NUP93-DT AIFM1 CTCF PDZD9 SCTR-AS1 CRABP2 LINC01606 RTL8C RACGAP1 ENSG00000231031 FHIP1A-DT IGLV6-57 ERCC8 RNVU1-4 KRT8 ACOT13 IFT46 AC022182.1 C3orf80 ENSG00000280194 CFAP36 IFT38 ENSG00000273004
LRRC40 TP53BP1 SLCO5A1 ANKRD53 ZFP1 CEMP1 ZNF609 DLD ENSG00000283196 PRIM2 NDRG1 MIR145 TMEM185B PRRT2 THAP8 GSTK1 CAST MBD6 CLCN3 CCT5 A1BG ZNF18 ENSG00000237054 TICRR C19orf53
PIGZ ZNF592 ZNF775 MRPL57 ENSG00000254427 SEMA6D ENSG00000248909 MRPL14 SLMAP ENSG00000269580 LINC02323 ENOPH1 LOC101927702 STIM2 UPF3A SNORD26 NEK2-DT PKD2L2 ENSG00000279886 ZNFX1 RNU4ATAC AP001432.1 RNF6 KEL POLR1C
NFATC3 GGT1 LINC02987 ENSG00000234336 DLG5 DAAM1 CNGA4 AP2M1 ICMT DCTPP1 ASTN2 PHKA2 ENSG00000268133 NT5DC2 POLR3H ENSG00000177337 C3orf52 LBH ARRB1 SF3B3 SLC12A6 ENSG00000196605 CSTF3-DT PRR3 BRD9
RAB5A NUF2 ANKLE2 NDUFA9 LEF1-AS1 PTPN21 AK9 ENSG00000276116 C1orf174 GXYLT1 ARRB2 LINC00339 ZNF28 NOP2 GEMIN8 UNC93A TASOR2 YAE1-DT LRCH3 WARS2-AS1 CASP9 CENPP TMED2 LINC01271 PLEKHA3
HSF2BP ENSG00000280406 DHX30 AMBP HTD2 SIRT3 HAUS6 ITGB1BP1 AL161668.1 CUL2 FUT2 GPX4 ATP11A NNT GEMIN5 BLOC1S2 SH2B3 H2AZ2 TXNDC11 GPAT4 CARS2 ATP5MG LINC02166 ENSG00000256500 LOC105372430
ATP11B HSD17B4 LINC01972 C4orf36 RBMS1 MALAT1 ENSG00000231304 RAB3GAP1 ENSG00000111671 ARL16 ENSG00000267552 GABPB2 CFAP70 MEGF9 LSM4 UBQLN2 COPS8-DT ENSG00000224620 ENSG00000205534 AC020978.4 CBX5 ENSG00000223508 VIM RFC2 CDC50A
PIR ENSG00000215464 AL031123.2 PLCB2 ENSG00000162840 MRPL3 AP001267.2 FSD1L N4BP2 STAT3 SGTA Z95114.4 LUC7L2 AC004156.1 AURKC TOP2B ENSG00000163602 AL132712.1 ENKUR SNORD84 EMC4 SIPA1 TXNL1 ENSG00000253618 CYP2W1
SMARCAD1-DT SELENOS ENSG00000237126 RAB30-DT ENSG00000141979 HYLS1 ZNF521 ADIPOR2 MKS1 MXD4 AC008763.1 PUS7 STK17A MACROH2A1 SIX1 IBA57-DT PRPF6 AC005332.1 SDAD1 ENSG00000269590 GTSE1-DT EGFL7 QRSL1 SNORD25 ITIH4
ENSG00000265818 TXNDC12 ARL6 PARS2 LYSMD1 ZNF827 AC233992.3 SASS6 METTL14-DT ENSG00000223635 WDR70 CCDC187 MIER2 MACF1 VPS29 ATXN7L3 POLR3K TMEM170A LOC101927609 PPP1R15A CDC20 ENSG00000272104 C11orf21 ARAP1 LINC00471
NOB1 ENSG00000269026 TUBB4B ERLIN1 RPL5P24 FAM89A RREB1 ING4 CYBC1 LINC01257 ZNF347 TJP3 DAD1 UNKL-AS1 CSTF2 SFI1 ENSG00000224043 NCAPH2 ANKRD26 PRDM15 MEPCE ZNF664 PSIP1 COA6-AS1 HMGN1
TASP1 PTCD3 ENSG00000260219 AC027682.6 GRAP2 MIR4487 ZSCAN26 CCDC25 VAT1 ENSG00000259467 VPS8 IFT74-AS1 MARS1 ENSG00000260000 ANKRD36B RNA5SP19 VTRNA1-1 PHOSPHO2 NFE2L2 IQCH FRMD6-AS1 VPS35 NDFIP2-AS1 ENSG00000270316 USH1G
TMEM255A LINC02569 PMEL TOP3B PTPN2 AC119427.1 ENSG00000186152 CPEB3 BAK1 AL121944.1 RNF24 AC020910.5 ALG5 SERPINB9 ENSG00000274430 GTF2H3 CAPN10-DT ITGAE FAM86C1P SNORD13 ENSG00000234233 AC004803.1 MYADM ENSG00000254140 NDUFA6
ENSG00000257129 GABRA6 BMS1P4-AGAP5 EPS15 MAP2K5 FOXD3 PDAP1 ENSG00000184414 CLBA1 MRPL36 CHMP6 TP53TG5 ENSG00000258655 VIPR1 ZNF606 GSTM4 BRD7 VLDLR-AS1 REEP6 ZNF92 CLIC4 ZNF280D UBR4 SUGT1-DT CAMSAP1
DXO PIK3R3 AC005759.1 ENSG00000228007 PCBP1-AS1 THBS3 SMAD1 LMAN1 RAB4A-AS1 PKP3 TMEM205 METTL9 ENSG00000144785 PTOV1 HELQ CCT2 TUBB AC012615.1 AP001267.1 FBRS LRAT SNORA57 SPACA6 ZNF236 MIR4734
LBX2-AS1 GATAD2A RARS1 MRPL40 PFDN6 HDDC3 PLA2G12A TVP23C ENSG00000238058 TRIM39 NOP53-AS1 SLC26A6 GET1 AC068790.3 BRD3 PLCG1 ZNF335 ENSG00000279901 TMC5-AS1 OTUB2 LOC100507053 MRPL21 FAM234A CCDC157 ANKIB1
IRX4 LINC02193 TPCN1 SLC16A13 MAVS YIPF3 IKZF4 SORCS2 PRPS2 DCP1A MYCL ENSG00000184220 DR1 CALCOCO2 HSF1 LCLAT1 PCNA CRHR1 TMEM169 SNX12 ZNF567 IGF2BP1 DNAJC14 ZNF771 SLC25A11
C6orf120 SLC2A3 STT3A-AS1 RGL1 DVL3 AL353771.1 ENSG00000258457 DDX27 ENSG00000279407 CIPC TCF12 CTDP1-DT Z98752.4 CATSPERD RNGTT RNF225 ENSG00000181741 CENPU MIR9-1HG ENSG00000266441 NRAS FAM187A ENSG00000278982 RTN4 NINJ2-AS1
LLGL2 AC005486.1 FRG1CP P4HA1 MYRF-AS1 NR4A2 EVC SOX2-OT GDI1 INO80 CDK7 SNRPN PCDH9 BMPR2 LINC03008 CAPN10 IGF2BP3 AC026458.2 BABAM2 TRMT112 SAC3D1 ERLEC1 WASHC2A XAB2 TSEN34
DSP-AS1 AKT3 AC010654.1 VPS25 BMS1P1 KIF11 LINC00957 EXO5 SLC37A4 LSM14B MPHOSPH10 H2AC21 TMEM50A LRRC8A MORC3 UXS1 SNRNP35 RHOA ANKRD28 L2HGDH NECTIN1 LOC101929494 MINDY2-DT UFC1 NAB2
MDP1 KTN1 EFCAB9 TRMT61A AC091271.1 CDH24 CNNM4 ATP2B1 SMCR8 PRKN LINC00881 FHIP2B RP9 LINC01586 ATP9B DRC3 CCT6P1 AC118344.1 PAQR4 AL138831.2 ICE1 ENSG00000178636 ENSG00000272721 BAG1 KCTD11
ENSG00000274647 AL691403.2 URI1 SMAD7 C9orf163 LHFPL4 ENSG00000235151 SEC24B-AS1 BLVRB NCBP2L RIPOR3 ENSG00000219329 RSF1 MYBBP1A ENSG00000169093 RPL41 FAM168B SPTY2D1 PDZK1 WDR11 ATF4 NAPA ANKMY1 GPRASP3 AL137060.3
KAT6A SIK3 CAT ENSG00000282278 TGILR TSKU IER5L ADAMTSL5 AL020996.1 TTC19 CDYL CNOT6 DLEC1 ACTR3C SH3YL1 NAA50 POLE DAPK1 ENSG00000250984 ARL5A ZNF547 CYB561D2 LGR6 COMT ZNF717
CDCA4 RIMS3 CCDC112 TAF2 IRF2BP2 PEX14 SSU72 ENSG00000142539 RSPH14 TNS3 ENSG00000281548 GPX1 SLC39A14 ROCK2 LBR NXN TMF1 WTAPP1 AC073283.2 ENSG00000266969 AJ003147.2 MTA1-DT GSK3A KTN1-AS1 LNCATV
ENSG00000214646 GBA1 RSPRY1 STYXL1 SNORA78 VPS26A ZNF423 PTBP1 IGFL4 FANCL DOHH FAM204A SNX11 AC008667.3 OR51B5 UQCC3 ENSG00000262660 ZNF623 SLC27A5 TTC39A ENSG00000234509 AC073046.1 ARID3C AP001269.4 CAPZA1
DOT1L CEP95 LINC02210-CRHR1 BSN-DT KDM3B SAR1A EFCAB14 MRTFA LOC124904890 ALKBH4 ENSG00000225205 ENSG00000140650 MTMR12 UBE2E2 NR2C2AP GPATCH11 FHL1P1 CENPL RABGGTA STARD9 P4HB LONP2 SH3TC1 IQUB AP000781.1
GTF2E2 PLCXD1 GPKOW DNAJC9 HAUS7 GEMIN4 SEC31A GTPBP3 ENSG00000267265 ENSG00000267740 HBA2 C20orf204 IP6K2 IRF2BPL RSBN1L ENSG00000272869 OSGIN2 MRPL53 RMDN2 CTDNEP1 LOC107987282 CALM1 NOC4L MIR4435-1 ZP3
ENSG00000279865 POMZP3 ZRANB2 SELENOOLP AL022313.2 PPIL4 FBXL8 TSKU-AS1 GAN NEK9 OSGEP BTN2A2 RBX1 G6PC3 SLC35B2 ANO7 AMD1 ENSG00000227773 SMG7-AS1 BBOX1-AS1 AURKAIP1 NAGPA NDUFS6 GNB2 RBCK1
ERCC6L2-AS1 CYFIP2 PRKACA TSC2 MLYCD OGDHL OPTN TCAIM GATB H2AC8 TBR1 MIDN ETFA MIXL1 ZC2HC1A MLXIP ATP5F1A ABO FARSA ITCH KLHL20 CC2D1A NT5C WTAP SPPL2A
ENSG00000226435 MYC AC026471.5 ZNF583 ENSG00000272762 ENSG00000188280 PEX5 AC064801.1 YPEL3 AL356652.1 STX4 H3C12 SERTAD2 MRPL19 ENSG00000226043 NEU4 AC084211.1 OVCA2 IKBIP FITM2 RIMKLB ENSG00000225880 GJC3 CAMK2G LOC124900637
ILF3 JARID2 MRI1 PPP1R12B AC108134.2 FP565171.1 PPAN-P2RY11 ZMYND10 UBXN2B RASSF8-AS1 ZNF713 SELENOT HYAL2 ENSG00000272931 TMEM18-DT GTF2I PSMA4 CLASP1 WASHC5 CBY1 ENSG00000236307 GYPB GALNT10 UBL7-DT ARHGEF18
TYW5 IL1R1 RAP2C-AS1 MACO1 HAGH ARHGEF2 IKBKE CABIN1 RN7SKP175 NICOL1 GPHRB RNU6-92P TMED4 ADGRV1 SLC34A3 RNVU1-3 RAD51C GDF5 ANP32B ENSG00000281501 ATL3 ENSG00000234629 DIP2A STT3B XNDC1N
ENSG00000228327 FBLN7 ITPR1-DT ETAA1 MYL4 TENT4B PIK3AP1 DUT GPSM2 CIAO2A ENSG00000276805 LSS ZNF57 C11orf68 GADD45GIP1 ENSG00000273249 CSNK2B AC243571.2 EXOSC8P1 SUZ12 HMCES PAIP1 PIP5K1B GYPE DELE1
ENSG00000267750 TMEM141 MKLN1 POGZ CHMP3 CHUK BCAR3 ADPGK CTIF HTR5A CXCL2 INTS13 MOCS2-DT LINC02210 ENSG00000280040 HIBADH ZSWIM6 ABHD14A DUSP12 KLLN H4C2 AC022146.2 UBN2 SAFB2 MISP3
ENSG00000261514 CHSY1 DHRS7B TYRO3 UNC80 FARS2 PFDN2 CFAP418 FSTL3 LOC124903372 AC106791.2 HYCC2 CRYBB2P1 TP53 ENSG00000280167 KNSTRN RMDN1 KXD1 ROR2 TAGLN2 LSG1 WIPI1 AC012676.1 ENSG00000105793 SPCS1
PTRHD1 ZNF552 MIR615 RPS4XP16 KDM7A-DT ENSG00000253720 PIEZO1 MAD2L2 CIMIP5 PDPR LAMTOR5 PNPLA3 SERTAD3-AS1 MDH2 ENSG00000256377 ATXN7 EPHB3 CEP44 RPL23AP5 CASS4 TRIB2 PELI2 PSMB5 AC011445.2 SUPV3L1
AC009163.7 AL442128.2 RGS19 AL138733.2 PCMT1 C2orf68 CAPNS1 ENSG00000198948 CALCOCO1 APH1B BCL2 PRECSIT HCN3 CTSC ZC3H14 FAM228B SEC24C SNIP1 RUMY1 CDA ENSG00000258539 RNF216P1 INTS5 NPAT CHMP4A
MIGA2 FAM53B TBC1D20 ZYX SLC16A9 PLEKHA5 ENSG00000259060 HGD TRAF4 WDR35 LOC124903567 LINC01703 CCNK MIR138-1 GNB5 NLRP12 DDHD1-DT RNF139-DT SPAG4 EIF3K LINC01767 DIAPH1-AS1 AK1 DESI2 KMT2C
BCKDHB ZNF518B RPL8 SIRT1 MEF2A BZW1 ZSCAN20 OSBPL6 ENSG00000224063 COX5A FAM3A LOC105370645 INPP5E PRPF39-DT IER5 GTF3C1 MIR4733 ASB9 CNOT10 GPANK1 TAF5 ZBTB7B PDLIM5 ERLN HS3ST2
AKR1B10 UTP3 RLIG1 ENSG00000224086 RFESD ZNF525 SLC25A4 ANAPC1 AFF1 PBDC1 PRPF39 ZNF235 RETREG2 CEBPG VGF ICAM4-AS1 HOOK2 DNTTIP1 RPL27A F3 DAW1 AARSD1 CDC26 RBBP5 TCAP
ZNF488 H2BC7 MORF4L1 LOC105372738 DTWD1 CARHSP1-DT HTATSF1 TIMM23 TP53I3 WIZ RIMBP3 MIR200A OFD1P17 ANKHD1-EIF4EBP3 SGMS1 SDCBP2 AC147067.1 FNIP2 STEAP1 TMEM182 VTRNA2-1 FCSK TNK1 TMEM219 AC013726.1
CCDC14 AC100793.2 TMEM87B MFF-DT ENSG00000257489 PRSS27 TMEM216 DNAJC24 FLVCR1 CEP76 ASB14 INTS12 VPS11 SIPA1L3 H2BC9 AC024575.1 KLRG1 FOXRED1 DYNC1LI2 GTF2A1-AS1 REV3L PROSER2 PLAAT5 SYNGR3 SRPRA
VMA21 RNU6-1 REXO1 CDK5RAP2 FPR1 AC008572.1 ENSG00000227175 KIN AC114401.1 KDM7A ENSG00000279692 ZNF334 HINFP HEXA-AS1 CTCFL MED28 NEMF CERS6 SLC2A6 MED9 RRAD AC008686.1 ENSG00000270419 CPEB4 EFEMP2
DENND1B NUMBL PRDX6 CARD8-AS1 NDUFC2 TTI2 MYO5B TWSG1 PPP1R14B TEAD4 ZNF582-DT AC112721.2 GFM1 AC013565.3 CDC25B LINC01134 ENSG00000260404
